Compound: WAY-299433
Species: Homo sapiens
Database: Probes & Drugs

Targets (7):
- POLB (DNA polymerase beta): biochemical pActivity 4.65
- KDM4E (lysine demethylase 4E): biochemical pActivity 5.1
- ALDH1A1 (aldehyde dehydrogenase 1 family member A1): biochemical pActivity 4.5
- IMPA1 (inositol monophosphatase 1): biochemical pActivity 4.5
- AMPC: biochemical pActivity 4.65
- LEF: biochemical pActivity 4.9
- HSD17B10 (hydroxysteroid 17-beta dehydrogenase 10): biochemical pActivity 4.4
